# CDC5L (cell division cycle 5 like)

Organism: Homo sapiens
Source: ChEA3 tissue library, muscle
Content: genes co-expressed with the factor in samples of this tissue

Co-expressed genes (300):
RP11-701H24.9, RBMX, CTC1, TMEM107, NOP58, HES7, CSKMT, TMC5, RPL21, EIF4A2, GBP1P1, CCAR1, GNL3, UBAP2, NOP56, SCAND3, CEP83, DKC1, BLTP3A, NPM1P14, METTL14, CCNL1, HPGDS, MFSD8, PRPF3,
SLU7, AHSP, RANBP1, ABCB5, CTD-3105H18.16, AC104389.1, TAF1D, SETP5, H2BC6, FCGR2A, TUBA5P, SYCP3, RTL1, SCUBE2, ZBED8, ZNF75A, LNP1, PMS2P7, H4C16, NEK8, H2BC15, RBM14-RBM4, SFTPA1, CTD-2554C21.1, GYPB,
AC003002.6, DBP, ZNF638, AC003002.4, RPS2P45, SEPTIN7P9, RFESD, CPA5, ZIC4, CCDC134, C12orf57, H2BC7, SNHG33, TRAF6, DLX6, RABGGTB, RP11-54D18.2, WRAP53, C19orf44, ARHGAP11B, HOXA10-HOXA9, VSIG8, U91328.2, LRRC37A9P, MAGED4,
CYB5D2, SNHG32, TRO, CCDC28A-AS1, AC004980.7, RP1-169K13.3, HEMGN, CFAP210, TRIM13, SPAG6, AD000671.6, ZNF628, H2BC18, CLDND2, KLHL35, H2AC12, ZNF566, H3C6, EMX2, METTL15, PMS2P2, TTC33, PCNX2, RP11-342F17.1, P2RY12,
UST, H4C9, KLLN, LRRC37A3, AC008686.1, HES1, QRICH1, PHB2, DNAI7, TBC1D23, IP6K2, LRP2BP, AL358852.1, ZSCAN23, C19orf81, POU2F3, MRPL55, ATRIP, IWS1, AC083899.1, C2CD4B, ZNF586, CCNB3, GCM1, TRMT10A,
RPL7P46, H1-12P, AC007906.1, H2BC8, CATIP, RP5-874C20.8, CDKL1, AC004386.4, ZNF197, PROCA1, CTD-2245F17.3, RPL23A, DNAJC17, MRPL37P1, TEFM, LRRC37A, HNRNPA1P12, ZNF227, SOWAHA, AP4S1, HNRNPA1P15, CYP2D7, RPL37AP1, LPAR6, WBP1,
MTERF2, DDX39B, SLC25A48, NDUFS7, NCF1B, H2BP2, GSTCD, RP11-1K3.1, AGTR2, MEP1B, AC092066.6, CR1L, DNAJB5P1, C7orf33, RBM43P1, RP11-339F13.2, MIA-RAB4B, RP11-795H16.2, GYPA, H3C10, RP11-382N13.3, BROX, GSTA9P, AC010522.1, TRBV30,
PHOSPHO1, YPEL5P3, LRRC36, CALR3, SETP7, RP11-400G3.5, BOLA1, GSTA7P, CH17-39B16.2, RPS3AP33, COX7C, RP11-567M21.3, AC015922.5, RPS3P7, HNRNPCL4, UGT1A9, SLC2A7, H4C5, H2AC17, AC006427.2, ZNF324B, SDR42E2, RP11-638L3.4, HBZP1, KRT28,
CHCHD3P3, RP11-613M5.1, CXCL17, RP11-644F5.15, HMGB3P2, RP11-435I10.5, OR7E148P, PPP4R3B, TMCC1P1, RP11-347H15.2, SUMO1P4, AP001258.5, RP11-589N15.1, XXBAC-B33L19.15, ALDOB, MARK3P3, SUGP1, ABHD17AP4, POP4, LONRF2P2, TRGV10, EML6, RNF126P1, RETN, RP1-261G23.4,
EXOC5P1, PCMTD1P7, RP11-342F17.2, PRSS57, CTD-2006C1.10, KCNMB2, RP11-511I11.1, F9, NUDT12, NUDT4B, NUDT4P2, CTD-2213F21.1, RP5-1132H15.3, RP11-453E17.4, CGA, DDX11L16, MSGN1, VN2R19P, RP11-318A15.7, G2E3, HBZ, CETN3, TM4SF4, CCDC142, WDR38,
RP11-259P6.3, IFITM5, CTD-2006C1.13, ARIH2OS, H2BC21, H2BC12L, GFAP, APOF, PAQR5, RYKP1, C10orf62, GALK2, ARHGEF33, CAPSL, CTD-2158P22.1, RP11-290H9.2, CTD-2561J22.3, SDR16C5, PKD2L1, SIAE, RFPL4AP6, RP11-305B6.1, ING1, SOX1, UGT1A10,
SMG8, CTD-3092A11.1, CREB3L3, HNRNPA3P11, XXBAC-BPG248L24.12, FRS2, MS4A5, CTD-2349B8.1, GRK1, CSH1, ZNF132, CD80, HELQ, FRMPD2B, P2RY13, SCGN, COMMD3-BMI1, CHST8, ASXL2, RP11-167N4.4, USF1, ZNF791, SLFN14, PGC, C19orf48P
